GO term: ATP-dependent activity, acting on DNA
Species: Xenopus tropicalis
Database: Gene Ontology annotations
Description: Catalytic activity that acts to modify DNA, driven by ATP hydrolysis.
Identifier: GO:0008094
Synonyms: adenosinetriphosphatase (DNA-dependent); ATPase activity, acting on DNA; ATPase, acting on DNA; DNA dependent ATPase activity; DNA-dependent adenosinetriphosphatase activity; DNA-dependent ATPase activity
Parent terms: is a catalytic activity, acting on DNA; is a ATP-dependent activity
Child terms with annotated genes: DNA helicase activity (51); DNA clamp loader activity (7); DNA topoisomerase type II (double strand cut, ATP-hydrolyzing) activity (3); DNA translocase activity (3); DNA/RNA helicase activity (3); ATP-dependent DNA/DNA annealing activity (1); DNA clamp unloader activity (2); ATP-dependent chromatin remodeler activity (17); ATP-dependent DNA damage sensor activity (15)
Aspect: molecular function
Evidence codes: IBA biological aspect of ancestor; IEA electronic annotation

Genes annotated directly (5):
- dmc1 (DNA meiotic recombinase 1): enables, IEA; IBA
- ttf2 (transcription termination factor 2): enables, IBA
- rad51d (RAD51 paralog D): enables, IBA
- hltf (helicase-like transcription factor): enables, IBA
- rad51 (RAD51 recombinase): enables, IEA; IBA

Genes annotated directly: enables, IEA (4):
- ruvbl1 (RuvB like AAA ATPase 1)
- rfc3 (replication factor C subunit 3)
- chd8 (chromodomain helicase DNA binding protein 8)
- ruvbl2 (RuvB like AAA ATPase 2)

Further genes annotated to more specific terms (86):
ascc3, atad5, atrx, blm, brip1, chd1, chd2, chd3, chd4, chd5, chd6, chd7, chd9, chtf18, ddx1, ddx11, dhx30, dhx36, dhx9, dna2, ercc2, ercc3, ercc6, ercc6l, fancm,
fbh1, g3bp1, helb, helq, helz2, hfm1, ighmbp2, ino80, LOC108645394, mcm2, mcm3, mcm4, mcm5, mcm6, mcm6.2, mcm7, mcm8, mcm9, mlh1, mlh3, msh2, msh3, msh4, msh5, msh6,
pif1, pms1, pms2, polq, rad17, rad51c, rad54b, rad54l, rad54l2, recql, recql4, recql5, rfc1, rfc2, rfc4, rfc5, rtel1, smarca1, smarca2, smarca4, smarca5, smarcad1, smarcal1, snrnp200, spo11,
top2a, top2b, twnk, wrn, wrnip1, xrcc2, xrcc3, xrcc5, xrcc6, zgrf1, zmcm3
